Disease: tracheal disease
Species: Homo sapiens
Database: Rat Genome Database disease ontology annotations
Description: Diseases involving the TRACHEA.
Identifier: DOID:3225
Synonyms: tracheal diseases; tracheal disorder
Parent terms: is a respiratory system disease; is a upper respiratory tract disease
Child terms with annotated genes: tracheal stenosis (4); Tracheobronchomalacia (25); Tracheoesophageal Fistula (47)
Evidence codes: ISO sequence orthology

Genes annotated directly (1):
- CFTR (CF transmembrane conductance regulator): ISO PMID:18450781

Further genes annotated to more specific terms (72):
ADD1, ALX4, AMER1, ARID1B, BAZ1A, BMP4, CCND2, CDH23, CHD4, CHD7, CPLANE2, CTNNA3, DDX3X, DRD1, DYNC2H1, ELN, EP300, ERF, FANCB, FGFR2, FN1, FOXF1, GLI2, GLI3, GNAS,
HNF1B, HOXD13, IFT172, ITSN1, KIF1A, KIF7, KLHL17, KMT2D, LINS1, LOXHD1, LRP2, MYCN, MYH14, NOG, NPR2, NSD1, OBSL1, OGT, OPHN1, PAX3, PCSK5, PIGO, POLR2B, PTEN, QSOX1,
RAB3GAP2, RAB5C, RFX6, SALL1, SCLT1, SHANK1, SHH, SLC2A10, SLC35A2, SMAD6, SYVN1, TAF1, TBC1D32, TCF4, TGFB1, TLR9, TPM3, TRAP1, TUBB4A, WWOX, ZFX, ZIC3
